decreased pulmonary artery pressure
Mus musculus, Mouse Genome Informatics, Mammalian Phenotype annotations of single-gene genotypes

reduced pulmonary pressure compared to controls

Identifier: MP:0004013
Synonyms: reduced pulmonary artery pressure
Parent terms: is a abnormal pulmonary pressure

Genes whose perturbation gives this phenotype (1):
- Ace2 (angiotensin converting enzyme 2): Ace2<em2Shyy>/Ace2<em2Shyy> PMID:29570986
